PMC7145272-pgen.1008684.s013.xlsx-Sheet1-Table S10 Fine-map Of Reported Loci Using AA-specific LD TEAD1
Homo sapiens, Enrichr library Rummagene transcription factors

Study: PMC7145272
Set type: gene sets mined from supplementary tables of open-access papers
Resource: https://rummagene.com/

Genes (13):
- HSD11B1 (hydroxysteroid 11-beta dehydrogenase 1)
- SORT1 (sortilin 1)
- APOA5 (apolipoprotein A5)
- APOB (apolipoprotein B)
- ANGPTL3 (angiopoietin like 3)
- LPL (lipoprotein lipase)
- ABCA1 (ATP binding cassette subfamily A member 1)
- LDLR (low density lipoprotein receptor)
- APOE (apolipoprotein E)
- GCKR (glucokinase regulator)
- PCSK9 (proprotein convertase subtilisin/kexin type 9)
- ABCG8 (ATP binding cassette subfamily G member 8)
- TG (thyroglobulin)
